Relations of Homo sapiens MYH4 in curated interaction databases, through Pathway Commons

MYH4 interacts with ABTB2 (BioGRID) [PMID 33961781]; ACTA1 (IntAct) [PMID 26184334]; ACTN2 (BioGRID) [PMID 26344197]; AKAP17A (IntAct/BioGRID) [PMID 28514442, 33961781]; ASAH2 (BioGRID) [PMID 33961781]; ATG101 (IntAct/BioGRID) [PMID 20562859]; ATXN2 (IntAct) [PMID 26184334]; ATXN2L (IntAct) [PMID 26184334]; AURKC (IntAct/BioGRID) [PMID 26186194, 28514442, 33961781]; CD247 (IntAct) [PMID 24502978]; CDCA3 (BioGRID) [PMID 33961781]; CDCA8 (IntAct/BioGRID) [PMID 26186194, 28514442, 33961781]; CFAP141 (BioGRID) [PMID 33961781]; CFTR (IntAct/BioGRID) [PMID 26618866]; CNBP (BioGRID) [PMID 21232131]; CNTN1 (BioGRID) [PMID 33961781]; DCP1B (IntAct) [PMID 26184334]; DDX6 (IntAct) [PMID 26184334]; EDC3 (IntAct) [PMID 26184334]; EIF4ENIF1 (IntAct) [PMID 26184334]; EPB41L1 (BioGRID) [PMID 33961781]; ESR2 (IntAct) [PMID 21182203]; FGD5 (BioGRID) [PMID 33762435]; FKBP6 (BioGRID) [PMID 33961781]; FXR2 (IntAct) [PMID 26184334].
MYH4 interacts with G3BP2 (IntAct) [PMID 26184334]; GAP43 (BioGRID) [PMID 33961781]; GNAO1 (BioGRID) [PMID 33961781]; HDAC1 (BioGRID) [PMID 33961781]; HIF1A (IntAct/BioGRID) [PMID 28514442, 33961781]; HSPB8 (IntAct/BioGRID) [PMID 32707033]; KRT40 (BioGRID) [PMID 33961781]; LACTB2 (BioGRID) [PMID 33961781]; LATS1 (BioGRID) [PMID 33961781]; LCTL (IntAct) [PMID 26184334]; LDHD (IntAct/BioGRID) [PMID 26496610]; LIMS1 (IntAct/BioGRID) [PMID 28514442, 33961781]; LRRC31 (BioGRID) [PMID 33005030]; LSM12 (IntAct) [PMID 26184334]; LSM14A (IntAct) [PMID 26184334]; LZTR1 (BioGRID) [PMID 33961781]; MCM2 (BioGRID) [PMID 25963833]; MCRIP1 (IntAct) [PMID 26184334]; MCRIP2 (IntAct) [PMID 26184334]; MECOM (BioGRID) [PMID 33961781]; MEGF9 (BioGRID) [PMID 33961781]; MPP1 (BioGRID) [PMID 33961781]; MYH3 (BioGRID) [PMID 33961781]; MYH7 (BioGRID) [PMID 33961781]; MYH8 (BioGRID) [PMID 33961781].
MYH4 interacts with NTHL1 (BioGRID) [PMID 17353931]; NUFIP2 (IntAct) [PMID 26184334]; PABPC1 (IntAct) [PMID 26184334]; PABPC3 (IntAct) [PMID 26184334]; PALM3 (BioGRID) [PMID 33961781]; PATL1 (IntAct) [PMID 26184334]; PRKACB (IntAct/BioGRID) [PMID 32707033]; PRKAG2 (IntAct/BioGRID) [PMID 32707033]; RNF123 (BioGRID) [PMID 29676528]; RPL29 (IntAct) [PMID 26184334]; RSPH6A (BioGRID) [PMID 33961781]; S100A4 (HPRD) [PMID 14640694]; SELENOH (BioGRID) [PMID 33961781]; SFPQ (IntAct) [PMID 26184334]; SIX1 (IntAct/BioGRID) [PMID 26186194, 28514442, 33961781]; SLC39A3 (BioGRID) [PMID 33961781]; SLC51A (BioGRID) [PMID 26496610]; SNRPD3 (IntAct) [PMID 26184334]; SORCS2 (BioGRID) [PMID 33961781]; SRC (BioGRID) [PMID 33961781]; SYT3 (IntAct/BioGRID) [PMID 28514442, 33961781]; TAF6L (BioGRID) [PMID 33961781]; TGS1 (BioGRID) [PMID 33961781]; THYN1 (BioGRID) [PMID 33961781]; TLE3 (IntAct/BioGRID) [PMID 28514442, 33961781].
MYH4 interacts with TMEM260 (IntAct/BioGRID) [PMID 26186194, 28514442, 33961781]; TPM1 (BioGRID) [PMID 26344197]; TRIM37 (BioGRID) [PMID 33194618]; TSPAN33 (BioGRID) [PMID 33961781]; UBR5 (BioGRID) [PMID 33777788]; USP15 (IntAct/BioGRID) [PMID 19615732]; WWC1 (BioGRID) [PMID 33961781]; WWOX (BioGRID) [PMID 24550385]; YBX1 (IntAct) [PMID 26184334]; ZSCAN5A (BioGRID) [PMID 33961781].